# Leber congenital amaurosis 13

Organism: Danio rerio
Source: Alliance of Genome Resources disease annotations
Evidence codes: IEA electronic annotation

A Leber congenital amaurosis thatis characterized by mild or absent hyperopia, transient improvement of visual acuity, and eventual macular atrophy with severe disease progression and has material basis in mutation in the RDH12 gene on chromosome 14q23.3.

Associated genes (1):
- rdh12 (retinol dehydrogenase 12): implicated via orthology, IEA based on RDH12 (Hsa)

Identifier: DOID:0110330
Synonyms: LCA13; RDH12-RELATED CONDITION
Parent terms: is a autosomal dominant disease; is a autosomal recessive disease; is a Leber congenital amaurosis
